Organism: Homo sapiens
Source: Enrichr library Rummagene transcription factors
Set type: gene sets mined from supplementary tables of open-access papers
Resource: https://rummagene.com/

Genes (100):
- SPRY4 (sprouty RTK signaling antagonist 4)
- XDH (xanthine dehydrogenase)
- PLAU (plasminogen activator, urokinase)
- CSTA (cystatin A)
- NIPAL4 (NIPA like domain containing 4)
- IGFL4 (IGF like family member 4)
- GALNT6 (polypeptide N-acetylgalactosaminyltransferase 6)
- DHRS9 (dehydrogenase/reductase 9)
- MAPRE2 (microtubule associated protein RP/EB family member 2)
- CNTN1 (contactin 1)
- CEMIP2 (cell migration inducing hyaluronidase 2)
- PGD (phosphogluconate dehydrogenase)
- SPRR1A (small proline rich protein 1A)
- TP53I11 (tumor protein p53 inducible protein 11)
- SPRR2B (small proline rich protein 2B)
- B4GALNT3 (beta-1,4-N-acetyl-galactosaminyltransferase 3)
- TUBB2A (tubulin beta 2A class IIa)
- NOTCH3 (notch receptor 3)
- SPRR2A (small proline rich protein 2A)
- PLA2G4F (phospholipase A2 group IVF)
- CYB5A (cytochrome b5 type A)
- CLMP (CXADR like cell adhesion molecule)
- FERMT1 (FERM domain containing kindlin 1)
- EPN3 (epsin 3)
- S100A9 (S100 calcium binding protein A9)
- KIRREL1 (kirre like nephrin family adhesion molecule 1)
- RRAD (RRAD, Ras related glycolysis inhibitor and calcium channel regulator)
- SPRR4 (small proline rich protein 4)
- LYPD5 (LY6/PLAUR domain containing 5)
- TGM1 (transglutaminase 1)
- CRISPLD2 (cysteine rich secretory protein LCCL domain containing 2)
- LRP8 (LDL receptor related protein 8)
- SPRR2D (small proline rich protein 2D)
- KRT16 (keratin 16)
- LYPD3 (LY6/PLAUR domain containing 3)
- PAICS (phosphoribosylaminoimidazole carboxylase and phosphoribosylaminoimidazolesuccinocarboxamide synthase)
- S100A8 (S100 calcium binding protein A8)
- SACK1B (scaffolding CK1 anchoring protein B)
- HRNR (hornerin)
- ZNF750 (zinc finger protein 750)
- BRI3BP (BRI3 binding protein)
- KRT75 (keratin 75)
- ALDH3B2 (aldehyde dehydrogenase 3 family member B2)
- DUOX1 (dual oxidase 1)
- PRR9 (proline rich 9)
- QPCT (glutaminyl-peptide cyclotransferase)
- SPRR1B (small proline rich protein 1B)
- HR (HR lysine demethylase and nuclear receptor corepressor)
- GJB6 (gap junction protein beta 6)
- FEZ1 (fasciculation and elongation protein zeta 1)
- MMP3 (matrix metallopeptidase 3)
- KRT6C (keratin 6C)
- PLA2G3 (phospholipase A2 group III)
- ACLY (ATP citrate lyase)
- GSDMA (gasdermin A)
- CYP27B1 (cytochrome P450 family 27 subfamily B member 1)
- NDEL1 (nudE neurodevelopment protein 1 like 1)
- CDH16 (cadherin 16)
- PLA2G4E (phospholipase A2 group IVE)
- SPRR2F (small proline rich protein 2F)
- CXCR1 (C-X-C motif chemokine receptor 1)
- MMRN2 (multimerin 2)
- CALB2 (calbindin 2)
- IVL (involucrin)
- NQO1 (NAD(P)H quinone dehydrogenase 1)
- SACK1G (scaffolding CK1 anchoring protein G)
- SIPA1L2 (signal induced proliferation associated 1 like 2)
- TRPV3 (transient receptor potential cation channel subfamily V member 3)
- CYP1A1 (cytochrome P450 family 1 subfamily A member 1)
- IGFL2 (IGF like family member 2)
- ATP2B4 (ATPase plasma membrane Ca2+ transporting 4)
- KRT1 (keratin 1)
- DSG1 (desmoglein 1)
- IGFL3 (IGF like family member 3)
- KRTDAP (keratinocyte differentiation associated protein)
- CYP4F22 (cytochrome P450 family 4 subfamily F member 22)
- IL1R2 (interleukin 1 receptor type 2)
- FGFBP1 (fibroblast growth factor binding protein 1)
- MYO5A (myosin VA)
- CRABP2 (cellular retinoic acid binding protein 2)
- SLC28A3 (solute carrier family 28 member 3)
- HAS3 (hyaluronan synthase 3)
- SACK1C (scaffolding CK1 anchoring protein C)
- SPRR2E (small proline rich protein 2E)
- KRT6A (keratin 6A)
- RNF222 (ring finger protein 222)
- DSC1 (desmocollin 1)
- RPL35A (ribosomal protein L35a)
- PLA2G4D (phospholipase A2 group IVD)
- GJB2 (gap junction protein beta 2)
- PKP1 (plakophilin 1)
- GOLGA7B (golgin A7 family member B)
- KRT6B (keratin 6B)
- LAD1 (ladinin 1)
- ABCA12 (ATP binding cassette subfamily A member 12)
- SBSN (suprabasin)
- SPRR2G (small proline rich protein 2G)
- MPHOSPH6 (M-phase phosphoprotein 6)
- MMP1 (matrix metallopeptidase 1)
- PTPRZ1 (protein tyrosine phosphatase receptor type Z1)

Gene list: PMC10274772-media-2.xlsx-TFAP2A Motif In enhancers-TFAP2A Target Genes With TFAP2A Motif In Their Enhancer Region N 99 TFAP2A
Study: PMC10274772
